Organism: Homo sapiens
Source: Enrichr library GO Biological Process 2026
Set type: genes annotated to a Gene Ontology biological process
Resource: http://www.geneontology.org/

Genes (11):
GPR37L1, TAC4, BMPR2, NPPA, ADRB3, NPPB, ADRB2, PRCP, SOD2, ADRB1, TAC1

Gene list: Negative Regulation of Systemic Arterial Blood Pressure (GO:0003085)
